Organism: Homo sapiens
Source: Harmonizome dataset BioGPS Cell Line Gene Expression Profiles
Set type: cell line
Association: gene-cell line associations by differential expression of gene across cell lines
Measurement: gene expression by microarray

High expression (441):
AOAH, CSF1, ARR3, HIGD1B, CAMK1G, HIPK2, SH3TC2, REPS2, MMP24, RPH3AL, LAMB3, ANGPTL2, G0S2, LIMK1, GPER1, PAQR5, STX1A, STMN3, CTF1, SEMA4C, CHPF2, MMP14, STYXL1, NENF, DAD1,
ARPC1A, NEDD8, H2AZ2, POLR2J, CDCP1, DHRS12, COPS6, RBM23, RHEB, AIDA, CDC42EP4, ZMIZ2, SMG5, BCL7B, PHC2, URGCP, ARF1, MAMLD1, SIPA1L1, NHERF2, COL13A1, KIAA0319L, QPCTL, CNIH3, CDKN2B,
ADGRF5, HHIPL2, PTGER2, GPR87, ACOX2, KLRD1, ADAM8, KIF25, CCRL2, CSF1R, SNCG, TP63, IKBKE, HIP1, GFPT2, GALNT11, PARP4, CUL1, TRIM8, WWC3, GALNT10, TSC22D4, TGM2, ZCCHC24, ADORA1,
KLHL4, SELENOT, MCFD2, PDIA4, MAX, MAPKAPK2, PINK1, KCTD2, S100A4, RPL39L, CAPN2, MTCH1, FAM3C, PSMD2, ZNHIT1, MAPKAPK3, SYNJ2, AP1S1, U2AF2, PITRM1, WDR37, CLEC11A, ACSL5, PLD1, NGFR,
GPR39, QTGAL, SPEG, CTSW, IL1RAPL1, AQP1, ARHGAP22, TCN1, SERPINB7, SERPINB3, HSD11B1, PECAM1, EVA1B, CALB2, TREM2, ST8SIA5, PRKAR1B, PPIA, POFUT1, TM9SF4, PDLIM4, NFE2L3, SLC6A13, CLDND1, FBXL18,
SRGAP2, NDUFB2, RCC1L, ABCF2, PTCD1, MYOG, GUK1, MDFIC, VPS8, EIF4EBP2, LMNA, PLAA, CASK, CHST7, ANAPC13, PLP2, TAF5L, ARF6, GNG5, TNPO3, OTUB2, GAP43, ANGPTL4, CDA, CCDC69,
NINJ2, PLXNA2, ROBO4, FMO5, GNG4, SNX6, SLC12A9, SLC31A2, PDE6D, FAM171A1, ARAF, SND1, SMURF1, LYL1, LRP10, VCAM1, ZMIZ1, SVIL, CHCHD7, TRDMT1, HSPH1, NT5DC2, PCYT1A, KHNYN, HMGA2,
ERO1A, TM9SF1, PRKAG2, GNB2, DLG4, STARD8, SECTM1, OGFRL1, FAH, BCL2L1, GRB10, RRP15, CEP112, REPIN1, PSMB5, PXN, BHMT2, CALHM2, SLC7A7, PAK3, ECHDC3, CAVIN2, AGFG2, ARL14, ANGEL2,
SCFD1, CRCP, ABCB9, HMGA1, PLAU, LASP1, NLGN3, RAB5C, UBE2D1, GOLIM4, DRAP1, UBE2C, NCAPG2, PTPN1, CARS2, ZMYND11, UBE2L3, GNA12, ADIPOR1, UBE3C, CST7, ZDHHC4, NAMPT, FRMD4A, IARS2,
PRDM14, CLIP2, GPX3, TCTA, ATP2C1, NFKBIA, TIMP1, CRYGD, ELOB, PPP6R1, ACHE, RABIF, GNA15, ZDHHC14, HLA-DRB1, LAPTM5, CLIC2, HLA-DPA1, RCN3, FGF1, S100A3, PEX6, CSF2, SEMA4F, TMED5,
ARTN, SYPL1, SENP2, SEC24C, GDF5, AREL1, E2F1, TRIP6, ACTR3B, PKN1, SH3BGRL3, AP2M1, PIGZ, ATP2B4, DYNLRB1, SHROOM2, SLC35G2, SNX15, KCNN4, DDX43, NPLOC4, LRIF1, KPNA4, PSMC5, TRAC,
HGS, PLAUR, PSMC2, APMAP, PARP2, TSPOAP1, HNMT, CDC123, OPTN, AIM2, HAPLN1, MAOB, ZNF365, DRC9, KCNH2, PLAAT1, STC1, AGT, ATP5PD, BABAM2, FAM3A, RAMP1, UPF2, TMEM115, YKT6,
MAD1L1, MFSD1, GTF2IRD1, SERPINB4, MBP, DTX2, DNAJB6, BUD23, EFHD2, NEK2, POLD2, ZFTRAF1, NNT, ETV1, YIPF6, LMAN2L, CDC42, JMJD6, MBOAT7, VPS26A, PTPRE, SEC61A2, INTS15, OSBPL3, RPS20,
RSU1, PPP2R3C, B9D2, RARRES2, RUBCN, ITGA2, HLA-DRB6, HS3ST1, PAK6, TNFRSF8, TACSTD2, SLCO2A1, TAGLN3, BLK, RRAD, NKX2-1, FHOD3, BTK, NMT2, PDE7B, LRCH4, ZC3H12A, ZGPAT, MXD4, UBE2D4,
KIF4A, PLEK, SLC52A2, CANT1, KLHL12, COPB2, HLA-DQB1, ST7, NSMF, VWA1, KIFBP, NPAS2, PIK3CB, EXOC7, CAPG, RB1CC1, NME7, PLOD1, PTTG1, SEPTIN7, DUSP7, SERPINA1, PPP2R3A, ITGA10, RNF7,
PSMA6, IGFLR1, STOML1, MEPCE, HPCAL1, FASTK, RAP2B, STEAP1, INTS7, RGL2, SPANXC, VAMP5, GGT1, FUT8, DOP1B, TRPV2, VPS33A, RNF128, CENPF, ITGA1, GPRASP3, MELTF, GABRE, GGTLC1, FBXO2,
IL1A, SDC3, PTP4A2, KRT15, LRRC61, SGMS1, SCRN1, ABLIM3, LIPG, RAB2A, SLC30A1, FIS1, PRKAR2A, ADO, NVL, CUEDC1, CST3, PDP1, PDGFA, CD74, WIPI2, BIRC5, IL1B, HDGF, TES,
RRAS, RSPH6A, TFE3, ZNF706, ARHGAP35, ZC2HC1A, PEX19, BABAM1, TMEM43, MGAT2, LANCL2, ACOT7, RBM42, CPOX, DNAJB12, NEIL1

Low expression (350):
MBNL1, ARHGEF5, RBM4B, LRRN2, TLE5, ASH2L, NAA35, EIF4E2, MARK3, MORF4L1, APC, PRKRA, MYO1C, IFNGR1, ABI2, CD2, DNAJC24, WDR18, POLB, EDF1, U2AF1, MAK16, MED17, SEC24B, SPTLC2,
PLA2G10, TET3, CDK5RAP3, LRRC8D, GOLGA7, ZFYVE16, FAM114A2, RNF208, RSL24D1, KCTD15, ZNF200, USP22, TRIM45, TAF11, AKR1A1, KPNA6, ATAD2B, IVNS1ABP, HNRNPH1, RCOR1, ZNF629, UBXN8, TAB1, ACTMAP, MBD4,
GP2, CAMSAP1, LRP3, COX10, PRPF38B, TIMM8B, PWP2, SPTB, BRF2, SCAMP5, ZNF23, CDCA4, CNOT8, BCKDK, RSL1D1, NOS1AP, ATP5PF, ENTR1, TMF1, SPAST, PARG, DCUN1D4, MRPL39, KNOP1, TRIM32,
ETFA, UQCRC2, ZCCHC10, PLEKHG3, FDFT1, WDR25, ALKBH1, PRDM2, EEF1B2, AGO2, SNRPB2, LST1, ZC3H14, EIF3J, NARS2, CNTNAP1, AKAP10, PGLYRP4, WDR3, PMPCA, ISOC1, KLHL36, PEX12, TRIP11, TRMT11,
DCTN6, PFDN6, MFAP1, RFX7, COBLL1, HMGCR, SPAG7, SLC25A22, PRR3, METTL22, CEP83, TRAF6, CLPX, FIP1L1, MIS12, TSKU, KANSL2, HMG20A, PSMB1, DDX31, HADHB, API5, MEIS1, GPC4, TP53BP1,
PPT1, KIAA0753, DOLPP1, ACAT2, CASP7, WEE1, BMAL1, PDXDC1, SNW1, DDHD2, BEX3, DYRK1A, POLE3, RMDN1, PPP4R3A, MRPL28, SETD4, UFL1, PSMD7, TTF1, ARGLU1, NF1, NDUFB1, SNX4, C8ORF60,
SLC4A7, SOX4, NUP88, ZFAND6, TIMM22, UBE3A, ATMIN, DCP2, ARFGAP3, CDKN1B, KLHDC4, DENND4C, USP25, FXN, AP3S2, C5orf15, ELP4, SLC7A11, BRD1, ELP3, PUM3, RUSF1, NFYC, SLIRP, GCC2,
PRMT3, CEPT1, LIN7C, PSMA4, CNOT2, PISD, NPDC1, VPS13C, CCR4, ID3, DHX15, AAGAB, HERC2, BBS1, DUSP12, ZNF638, C11orf58, SNAPC4, ALAD, CDC73, POP5, COQ7, CHORDC1, PAPOLA, PHLDB1,
COPS4, SKIC8, TRAPPC6A, BNIP2, GNPTAB, LCMT2, CREBZF, PHF2, PIK3C2A, GCA, ADTRP, NR2C2, AK2, CDK6, FNTA, VPS35, SH3BP5, YY1, KANK1, CC2D2B, SNX5, XPC, SENP6, BAG5, ETFDH,
SLC26A1, SET, URM1, PLPBP, TTC31, DCK, SERBP1, FEM1B, RPS7, RNF111, MNX1, RRN3, TRIM5, RNGTT, PMM2, ZHX2, KLC1, PPP2R2A, IP6K2, SLC35H1, DHX8, KHDC4, FKBP15, UNG, COPS2,
SNX11, SNAPC3, POMT2, PSAT1, NUP210, TTC19, THUMPD1, MRPS27, DDX49, DOLK, RSF1, GRPR, RACK1, SON, LEPROTL1, SEMA4G, SLC12A2, CHML, WDR11, CAT, SMAD1, ZNF189, TRAF4, ZNF263, UBE2G1,
HOXB6, AGPAT5, PMFBP1, IARS1, ORC4, DYRK2, LRRC8B, UBA2, MRE11, MOAP1, EI24, YTHDC2, ZNF195, MRPS11, RSAD1, FCHSD2, ULK2, QRSL1, SLC75A1, ARHGAP17, RPS15A, SRP72, SIX2, FBXW2, HBS1L,
SNRPB, MARCHF7, VPS26C, CRY1, NOL8, EIF5, PTPRU, WARS1, GSTM3, GATD3, CCNC, WRN, IKBKB, HSD17B8, REV1, RBM7, PDHX, SMCO4, CNOT7, PSMC1, RABL6, RPA1, CCNH, BAMBI, DIMT1,
NR2F1, COPB1, TVP23B, INTS11, SYNJ2BP, DOC2B, B9D1, SNX1, SKAP1, SLC39A14, TDG, RFX2, DUSP22, GFOD3P, SFT2D2, ZNF184, ITSN1, PSMB10, DDX24, RLF, LAMTOR2, PRRG1, IDH2, GSTZ1, B4GALT4

Set: HOP62
Non-small cell lung adenocarcinoma cell line. (BRENDA Tissue and Enzyme Source Ontology, BTO_0004080)
